Organism: Candida parapsilosis CDC317
Source: Gene Ontology annotations
Aspect: biological process
Evidence codes: IEA electronic annotation

Genes annotated directly (1):
- RPC11 (DNA-directed RNA polymerase III core subunit): acts upstream of or within, IEA

Further genes annotated to more specific terms (1):
- CPAR2_400010 (tRNA adenylyltransferase)

GO term: tRNA 3'-end processing
The process in which the 3' end of a pre-tRNA molecule is converted to that of a mature tRNA.
Identifier: GO:0042780
Synonyms: tRNA 3' processing
Parent terms: is a tRNA processing; is a RNA 3'-end processing
Child terms with annotated genes: mitochondrial tRNA 3'-end processing (1)
